Organism: Rattus norvegicus
Source: Gene Ontology annotations
Aspect: molecular function
Evidence codes: IEA electronic annotation; ISO sequence orthology; ISS sequence or structural similarity

Genes annotated directly (2):
- Atp8b1 (ATPase phospholipid transporting 8B1): enables, ISO
- Abca3 (ATP binding cassette subfamily A member 3): enables, ISS; IEA; ISO

Genes annotated directly: enables, IEA; ISO (4):
Atp10a, Atp10b, Atp8b5, Atp8b2

GO term: phosphatidylcholine flippase activity
Catalysis of the movement of phosphatidylcholine from the exoplasmic to the cytosolic leaflet of a membrane, using energy from the hydrolysis of ATP.
Identifier: GO:0140345
Synonyms: phosphatidylcholine flippase activity (exoplasmic to cytosolic leaflet)
Parent terms: is a phosphatidylcholine intramembrane carrier activity; is a glycerophospholipid flippase activity
